microcephaly with or without chorioretinopathy, lymphedema, or mental retardation
Saccharomyces cerevisiae S288C, Alliance of Genome Resources disease annotations

A syndrome characterized by variable expression of microcephaly, ocular disorders including chorioretinopathy, congenital lymphedema of the lower limbs, and mild to moderate intellectual disability.

Identifier: DOID:0060349
Synonyms: CDMMR syndrome; chorioretinal dysplasia-microcephaly-mental retardation syndrome; KIF11-RELATED CONDITION; KIF11-RELATED DISORDERS; lymphedema and retinal folds with ficrocephaly and microphthalmos; lymphedema and retinal folds with microcephaly and microphthalmos
Parent terms: is a autosomal dominant disease; is a intellectual disability; is a microcephaly; is a syndrome; is a lymphedema; is a Facies; is a Retinal Dysplasia
Evidence codes: IEA electronic annotation

Associated genes (2):
- CIN8 (kinesin motor protein CIN8): implicated via orthology, IEA based on KIF11 (Hsa)
- KIP1 (Kip1p): implicated via orthology, IEA based on KIF11 (Hsa), Klp61F (Dme)
